congenital fibrosarcoma
Homo sapiens, Harmonizome dataset DISEASES Text-mining Gene-Disease Association Evidence Scores

Set type: disease
Association: gene-disease associations from automated text-mining of biomedical literature
Measurement: association by text-mining

Genes (49):
NTRK3, ETV6, GOLGA6A, GOLGA6B, MYOG, SMARCB1, UBE2I, HERC2, EWSR1, TPM3, MYOD1, FLI1, POU3F2, FGF19, ATF1, IQGAP1, UBE2H, GAB2, CLTC, ALK, WT1, CTTN, PDGFRA, LOXL1, PAX7,
LATS1, IRS1, TFE3, AKT1, PTHLH, LGALS4, PI3, CD34, NTF3, CALD1, MB, CYP27B1, FGF7, PAX3, TYRO3, FOXO1, GRB2, MIB1, S100A9, KRT8, FUS, IGF1R, MKI67, LOX
